Organism: Homo sapiens
Source: Harmonizome dataset TargetScan Predicted Nonconserved microRNA Targets
Set type: microRNA
Association: target gene-microRNA associations predicted using nonconserved miRNA seed sequences
Measurement: association by computational motif search

Genes (540):
FGA ROPN1 FBXO25 SLC25A34 USP9X KIF14 PLCE1 RAB5IF FUT5 UGT2B7 MCMDC2 DTNBP1 ATE1 UGT2B28 NMUR1 TGIF2-RAB5IF ITIH4 NXF2 RNF31 PPP3R2 KCNH4 CHRNB4 UGT2B10 LIMS1 ASCC1
TEX29 TMEM217 VPS13B MDM4 HSBP1L1 GCNT4 C9orf152 NXF2B SYT4 SYDE2 ACER1 POLD4 COBL STK16 KLF13 TMEM186 LINC01565 RPH3A FAM124A ATF5 HERC6 DISC1 KRT7 FBXO41 CXCL9
ZSCAN9 PATZ1 ZC3HC1 PCTP MAPK6 ERI1 ARL6IP5 TRIL FLNA GPR55 PDZRN3 THG1L KRTAP5-6 SGK2 ZMYND8 TAB2 TPI1 MASP1 UBE2J1 NUDC PDZK1IP1 NAGLU TPH1 KCNJ10 PKHD1
FAM89B NUP188 ACACB SOX14 CD276 PPP1R9B CD37 SMYD1 SLC25A48 ERMP1 NXN APBA2 RGL3 ALPI VPS13C TCF7 SH3BGRL2 RSAD1 DTD2 FZD6 STEAP1B CD177 AXIN1 SEMA4B CNOT4
SMR3A ABCA2 TAFA4 MAVS ZNF80 ABCC1 PTMA MMP19 FAM218A PHF8 ANXA6 PLD6 CAPN5 TMEM54 C10orf90 SLC68A1 SANBR CXorf38 AVPR1A EGR4 ZNF385B MICU1 FCRLA SVOP KCNAB2
TPM2 CAPN11 POGZ FOXL1 RANBP3L MEAK7 GATA5 RIMS2 PLXND1 SNX19 DUT MCCD1 DUOX2 MX2 ZNF287 SLC27A4 LYPD6 TMTC1 C5orf63 CAND2 ALDH3B1 NUTM2D CD302 ASTE1 SEC16A
ANKRD39 SLC9B2 PRR29 LTB4R NOTCH3 LY75-CD302 EFS SPECC1 UCK2 MRAP2 PALLD TNXB CLTCL1 C1orf116 SORCS1 ZNF460 HPN GTF3C1 SART3 PTPN23 SLC5A9 SLCO3A1 HSPA12B GABRA5 GPI
GRAMD2A PHACTR1 KRT1 PAG1 VAMP1 HECTD4 LPCAT2 VGLL4 MKI67 TACO1 SNX20 OPA3 DNAJC6 MED13L PLAAT5 C20orf141 GFUS PCP4L1 IFT70A SPRYD7 MLX TM4SF18 TEX22 EEF1AKMT3 HID1
GLI3 CTSF RPS6KL1 PLVAP RNFT1 KCNMA1 CST1 CST4 DNALI1 KCNE1 GLIS2 ARHGAP27 KCNIP4 CABP5 INA ZMYND10 C3orf18 TMEM61 XPNPEP2 ZBED3 CDC42SE1 LDOC1 PRDM15 TASOR2 SLC22A23
PIGL EIF2AK2 AIPL1 TLK1 NXPH3 ZNF716 GJD3 NRXN3 RTL8A TOM1 ABHD12 CAVIN1 CNR1 RBBP8NL MTRNR2L7 MAP3K13 ACVR1 CACTIN LZTR1 DGAT1 LRP2BP KANSL1L ADRA1D TIGAR ANTXR1
RASGEF1C MRPL14 KIF11 PRR34 DCTN5 S1PR1 NAAA TIMM8B SLC23A2 EIF5AL1 MFAP3L ZSCAN30 SRGAP3 NCKAP5L SOX5 RTL8C CGNL1 SLC6A4 CALB2 AMZ1 KIAA0930 FAM120AOS BCL2L2-PABPN1 RAB37 NPLOC4
RPL10 RAB3D CYLC2 ZNF207 BMERB1 FOXO3 GRIK3 KLF11 PABPN1 SIRPA RALGPS1 CEND1 IL23A EGR2 PPM1L STARD8 NRG4 HNF4G ANO6 TTC9 GBP2 IRAG1 PLBD2 MDFIC SELP
SENP1 RHOF WDTC1 GTSE1 LINC03122 MPV17L THAP5 CCDC150 SLC26A11 TTC7A DNAL1 CCL21 CHAC1 VWDE METTL9 NGLY1 NCCRP1 RRAGD ENOSF1 ACSL4 ANAPC13 RGMB BNIP3L TEX35 GBP1
GCN1 LEMD2 PVR CMTM6 KRTAP2-4 GLG1 GPCPD1 RANBP3 IL1RAP GPD1 IFI44L RTL9 BACE1 TM4SF1 GSPT2 C5orf52 SPR PHAF1 AHNAK CD48 COQ5 ZNF140 C1QTNF6 NRIP2 ZNF589
ELP1 MAPK1IP1L HCN3 ZNF90 SMARCC1 DUS4L PDLIM3 CEP19 RAB3IP LRRC34 FMO2 NCAM1 STX3 ESAM ABCC12 ERC1 TRA2A SLITRK3 ATAD3C CCDC9B FOXI1 CSMD2 BDKRB2 GRAP ZBED11
FAM120A MTRF1L XPNPEP3 ALDH4A1 ZPBP2 NEUROG3 SLC25A23 USO1 THBS1 XRCC2 PPP1R3D C14orf180 IGF2BP1 EI24 PPP6R3 TEAD2 ATP11A RPP25 AP5Z1 PTPRR RBM25 ATP6V0C HCN4 AXDND1 DMKN
TENT5A H2BC7 H2BC4 PRR11 H2BC11 H2AC20 TNNI1 IFNL2 FABP2 LRPAP1 HES7 PAPPA2 H1-6 CCN2 VAX1 ATP5MJ SH2D1B SPATA18 WDR82 ULK2 SLC9A1 PODXL NCR3LG1 SYT15 SKAP2
TACR3 DLK2 TMEM242 YWHAE DAGLA MAP1A C3orf62 ZBTB7A EFCAB14 LAMA5 CENPP CIAPIN1 ZNF225 EHMT2 SLC35F6 MAL CC2D2A CCDC191 FAM89A F2R COPS6 TPM3 CSAD MKRN1 RDH12
ADAMTSL4 TFAP2B PSMD5 PAX5 TBR1 RCCD1 RO60 RAB14 RC3H1 SSH1 IL15RA SDHC GIT2 NOB1 PLPPR2 CSTA MAPK3 PDE4C YIF1B H2BC10 NFIC ALDOB ZNF688 H3C14 HMGA2
KRTAP4-7 INTS14 CMTR1 H3C10 RSRC2 SCAI KIFBP PER2 UBE2O TMEM253 RORC STK3 H3C15 COA7 PKD1L1 TMEM11 CYP3A7 TIPE1 HLF MUC22 RNF11 GABRR1 CRHR1 SEPTIN9 EHBP1
HERC1 CD27 SLC46A1 VSTM2A PROK2 SEZ6L DESI1 NOS3 FOXN4 CDK2 GPR179 SIK3 TSTD3P CES3 DEPDC5 KCTD9 FLT4 SORCS2 OSBPL1A FGF12 PRKCSH INAVA OXTR H1-4 NME4
STYX ITGBL1 ATP6V0A1 NAV2 ZNF614 TRIM40 LNP1 MECR PRAF2 CD74 ITGB7 PPARGC1A DCLK2 CCPG1 DPH5

Gene set: hsa-miR-1293
microRNA 1293. microRNAs (miRNAs) are short (20-24 nt) non-coding RNAs that are involved in post-transcriptional regulation of gene expression in multicellular organisms by affecting both the stability and translation of mRNAs. miRNAs are transcribed by RNA polymerase II as part of capped and polyadenylated primary transcripts (pri-miRNAs) that can be either protein-coding or non-coding. The primary transcript is cleaved by the Drosha ribonuclease III enzyme to produce an approximately 70-nt stem-loop precursor miRNA (pre-miRNA), which is further cleaved by the cytoplasmic Dicer ribonuclease to generate the mature miRNA and antisense miRNA star (miRNA*) products. The mature miRNA is incorporated into a RNA-induced silencing complex (RISC), which recognizes target mRNAs through imperfect base pairing with the miRNA and most commonly results in translational inhibition or destabilization of the target mRNA. The RefSeq represents the predicted microRNA stem-loop. [provided by RefSeq, Sep 2009] (NCBI Entrez Gene Database, 100302220)
Link: http://www.targetscan.org/cgi-bin/targetscan/vert_70/targetscan.cgi?mirg=hsa-miR-1293
